Organism: Homo sapiens
Source: Harmonizome dataset GO Biological Process Annotations 2015
Set type: biological process

Genes (8):
CRY2 DDB2 ERCC1 ERCC6 HMGN1 POLB POLH SIRT1

Gene list: pyrimidine dimer repair
The repair of UV-induced T-T, C-T and C-C dimers. (Gene Ontology, GO_0006290)
Link: http://amigo.geneontology.org/amigo/term/GO:0006290
